regulation of adherens junction organization
Homo sapiens, Gene Ontology annotations

Any process that modulates the frequency, rate or extent of adherens junction organization.

Identifier: GO:1903391
Synonyms: regulation of adherens junction assembly and maintenance; regulation of adherens junction organisation
Parent terms: is a regulation of cellular component organization
Regulates: regulates adherens junction organization
Child terms with annotated genes: negative regulation of adherens junction organization (2); positive regulation of adherens junction organization (2)
Aspect: biological process
Evidence codes: IMP mutant phenotype

Genes annotated directly (1):
- RDX (radixin): involved in, IMP PMID:22467863

Further genes annotated to more specific terms (4):
BMP6, ADD1, PTPN23, VEGFA
